# liver sarcoma

Organism: Homo sapiens
Source: Harmonizome dataset DISEASES Text-mining Gene-Disease Association Evidence Scores
Set type: disease
Association: gene-disease associations from automated text-mining of biomedical literature
Measurement: association by text-mining

A sarcoma and malignant non-epithelial hepatic and intrahepatic bile duct neoplasm sthat is located_in the liver. (Human Disease Ontology, DOID_270)

Genes (8):
AFP, CTNNB1, PTHLH, CHGA, LYZ, CD68, F8, CDH1
